Disease: developmental and epileptic encephalopathy 82
Species: Xenopus laevis
Database: Alliance of Genome Resources disease annotations
Description: A developmental and epileptic encephalopathy characterized by onset of seizures in the first year of life, hypotonia, feeding difficulties, severely impaired intellectual development, and global developmental delay that has material basis in homozygous or compound heterozygous mutation in the GOT2 gene on chromosome 16q21.
Identifier: DOID:0080715
Synonyms: DEE82; deficiency of mitochondrial glutamate oxaloacetate transaminase; early infantile epileptic encephalopathy 82; EIEE82; GOT2 deficiency; GOT2-RELATED CONDITION
Parent terms: is a early infantile epileptic encephalopathy; is a autosomal recessive disease; is a developmental and epileptic encephalopathy
Evidence codes: IEA electronic annotation

Associated genes (2):
- got2.L (glutamic-oxaloacetic transaminase 2 L homeolog): implicated via orthology, IEA based on GOT2 (Hsa)
- got2.S (glutamic-oxaloacetic transaminase 2 S homeolog): implicated via orthology, IEA based on GOT2 (Hsa)
